cell adhesion molecule binding
Homo sapiens, Gene Ontology annotations

Binding to a cell adhesion molecule.

Identifier: GO:0050839
Synonyms: CAM binding
Parent terms: is a protein binding
Child terms with annotated genes: integrin binding (152); cadherin binding (325); cell adhesion mediator activity (104)
Aspect: molecular function
Further genes annotated only to more specific terms: 503
Evidence codes: IBA biological aspect of ancestor; IDA direct assay; IEA electronic annotation; IMP mutant phenotype; IPI physical interaction; ISS sequence or structural similarity; NAS non-traceable author statement; TAS traceable author statement

Genes annotated directly (43):
- CD1D (CD1d molecule): enables, IPI with LILRB2 PMID:19124746
- CD226 (CD226 molecule): enables, IPI with PVR PMID:12913096; IPI with NECTIN2 PMID:12913096; IBA
- CDH1 (cadherin 1): enables, NAS PMID:16338932; IPI with PTPN23 PMID:21724833
- CDHR2 (cadherin related family member 2): enables, IDA PMID:24725409
- CDHR5 (cadherin related family member 5): enables, IDA PMID:24725409; IBA
- CPE (carboxypeptidase E): enables, IPI with CNTNAP2 PMID:19166515
- CXADR (CXADR cell adhesion molecule): enables, IPI with JAML PMID:12869515; IPI with JAML PMID:15800062; IBA
- DSG2 (desmoglein 2): enables, IPI with JUP PMID:17559062
- EZR (ezrin): enables, IPI with VCAM1 PMID:12082081; IPI with ICAM3 PMID:12082081; IPI with GLB1 PMID:15498789; IBA
- FGA (fibrinogen alpha chain): contributes to, IDA PMID:9182580
- FGB (fibrinogen beta chain): contributes to, IDA PMID:9182580
- FGG (fibrinogen gamma chain): enables, IPI with ICAM1 PMID:7822297
- ITGA4 (integrin subunit alpha 4): enables, IPI with CXADR PMID:12869515; IMP (has input MADCAM1; has input ITGB7; has input MADCAM1; has input ITGB7) PMID:23986478; IEA
- ITGA5 (integrin subunit alpha 5): enables, IEA
- ITGAL (integrin subunit alpha L): enables, IPI with ICAM1 PMID:1448173; IPI with ICAM2 PMID:1448173; IPI with ICAM3 PMID:1448173; IMP (has input ICAM1) PMID:19029120
- ITGB1 (integrin subunit beta 1): enables, IPI with JAML PMID:12869515; IEA
- ITGB2 (integrin subunit beta 2): contributes to, IEA | enables, IMP (has input ICAM1) PMID:19029120
- ITGB3 (integrin subunit beta 3): enables, IPI with VTN PMID:8837777
- ITGB7 (integrin subunit beta 7): enables, IMP (has input MADCAM1; has input ITGA4; has input MADCAM1; has input ITGA4) PMID:23986478
- JAML (junction adhesion molecule like): enables, IPI with CXADR PMID:12869515; IPI with CXADR PMID:15800062; IBA
- JUP (junction plakoglobin): enables, IPI with DSG2 PMID:17559062
- LILRB2 (leukocyte immunoglobulin like receptor B2): enables, IPI with CD1D PMID:19124746
- LRRC4C (leucine rich repeat containing 4C): enables, IPI with PTPRF PMID:23986473; IPI with NTNG1 PMID:23986473
- MSN (moesin): enables, IPI with VCAM1 PMID:12082081; IPI with ICAM3 PMID:12082081; IBA
- NECTIN1 (nectin cell adhesion molecule 1): enables, IPI with NECTIN3 PMID:12438620
- NECTIN2 (nectin cell adhesion molecule 2): enables, IPI with CD226 PMID:12913096; IPI with NECTIN2 PMID:9845526; IEA
- NECTIN3 (nectin cell adhesion molecule 3): enables, IPI with NECTIN1 PMID:12438620; IEA
- NLGN2 (neuroligin 2): enables, ISS; IEA
- NLGN3 (neuroligin 3): enables, ISS PMID:15152050
- NLGN4X (neuroligin 4 X-linked): enables, TAS PMID:18923512
- NLGN4Y (neuroligin 4 Y-linked): enables, TAS PMID:18923512
- NRXN2 (neurexin 2): enables, TAS PMID:18923512; ISS
- NRXN3 (neurexin 3): enables, TAS PMID:18923512
- NTNG1 (netrin G1): enables, IPI with LRRC4C PMID:23986473
- PKP3 (plakophilin 3): enables, IPI with JUP PMID:20859650
- PTPN11 (protein tyrosine phosphatase non-receptor type 11): enables, IPI with PECAM1 (occurs in endothelial cell of umbilical vein) PMID:15985432; IBA; IEA
- PTPN6 (protein tyrosine phosphatase non-receptor type 6): enables, IEA
- PTPRF (protein tyrosine phosphatase receptor type F): enables, IPI with LRRC4C PMID:23986473
- PVR (PVR cell adhesion molecule): enables, IPI with CD226 PMID:12913096; IEA
- SELL (selectin L): enables, IEA
- SLC14A2 (solute carrier family 14 member 2): enables, IDA PMID:23620790
- TENM2 (teneurin transmembrane protein 2): enables, IDA PMID:21724987
- VCAM1 (vascular cell adhesion molecule 1): enables, IPI with EZR PMID:12082081; IPI with MSN PMID:12082081; IDA PMID:1377228

Genes annotated directly: enables, IBA (83):
- PCDH12 (protocadherin 12)
- PCDHGB6 (protocadherin gamma subfamily B, 6)
- PCDHGA2 (protocadherin gamma subfamily A, 2)
- PCDHGB4 (protocadherin gamma subfamily B, 4)
- PCDH19 (protocadherin 19)
- VSIG10 (V-set and immunoglobulin domain containing 10)
- PCDHGA10 (protocadherin gamma subfamily A, 10)
- PCDHA2 (protocadherin alpha 2)
- PCDHGA8 (protocadherin gamma subfamily A, 8)
- PCDHGA5 (protocadherin gamma subfamily A, 5)
- PCDHA4 (protocadherin alpha 4)
- VSIG10L2 (V-set and immunoglobulin domain containing 10 like 2)
- PCDHGB2 (protocadherin gamma subfamily B, 2)
- PCDHB9 (protocadherin beta 9)
- PCDH20 (protocadherin 20)
- PCDHA7 (protocadherin alpha 7)
- PCDHGA4 (protocadherin gamma subfamily A, 4)
- PCDHA9 (protocadherin alpha 9)
- PCDHA8 (protocadherin alpha 8)
- KIRREL1 (kirre like nephrin family adhesion molecule 1)
- PCDHGA3 (protocadherin gamma subfamily A, 3)
- PCDH1 (protocadherin 1)
- PCDH11Y (protocadherin 11 Y-linked)
- PCDHB8 (protocadherin beta 8)
- TJP3 (tight junction protein 3)
- PCDH10 (protocadherin 10)
- PCDHA12 (protocadherin alpha 12)
- PCDHA10 (protocadherin alpha 10)
- PCDHB1 (protocadherin beta 1)
- TJP1 (tight junction protein 1)
- KIRREL2 (kirre like nephrin family adhesion molecule 2)
- CDHR1 (cadherin related family member 1)
- PCDHB13 (protocadherin beta 13)
- PCDHB15 (protocadherin beta 15)
- PCDHB7 (protocadherin beta 7)
- CDHR4 (cadherin related family member 4)
- PCDH18 (protocadherin 18)
- PCDHGB5 (protocadherin gamma subfamily B, 5)
- PCDHB12 (protocadherin beta 12)
- PCDHGB7 (protocadherin gamma subfamily B, 7)
- PCDHA3 (protocadherin alpha 3)
- PCDH7 (protocadherin 7)
- PCDHA1 (protocadherin alpha 1)
- CDH16 (cadherin 16)
- PCDHB4 (protocadherin beta 4)
- PCDHA13 (protocadherin alpha 13)
- RDX (radixin)
- PCDHB10 (protocadherin beta 10)
- PCDHGA9 (protocadherin gamma subfamily A, 9)
- KIRREL3 (kirre like nephrin family adhesion molecule 3)
- PCDHGB3 (protocadherin gamma subfamily B, 3)
- PCDHA5 (protocadherin alpha 5)
- PCDHGC5 (protocadherin gamma subfamily C, 5)
- PCDHGC4 (protocadherin gamma subfamily C, 4)
- ADAM8 (ADAM metallopeptidase domain 8)
- PCDHAC2 (protocadherin alpha subfamily C, 2)
- PCDHB18P (protocadherin beta 18 pseudogene)
- PCDHB3 (protocadherin beta 3)
- PCDHAC1 (protocadherin alpha subfamily C, 1)
- PCDHB16 (protocadherin beta 16)
- PCDHGA7 (protocadherin gamma subfamily A, 7)
- PCDH17 (protocadherin 17)
- PCDHA11 (protocadherin alpha 11)
- PCDHB11 (protocadherin beta 11)
- PCDHGC3 (protocadherin gamma subfamily C, 3)
- PCDHA6 (protocadherin alpha 6)
- PCDH8 (protocadherin 8)
- PCDHGA6 (protocadherin gamma subfamily A, 6)
- PCDH11X (protocadherin 11 X-linked)
- PCDHGA1 (protocadherin gamma subfamily A, 1)
- POSTN (periostin)
- PCDHGB1 (protocadherin gamma subfamily B, 1)
- TGFBI (transforming growth factor beta induced)
- PCDHB14 (protocadherin beta 14)
- TJP2 (tight junction protein 2)
- PCDH15 (protocadherin related 15)
- PCDHB2 (protocadherin beta 2)
- PCDHGA11 (protocadherin gamma subfamily A, 11)
- PCDHB5 (protocadherin beta 5)
- PCDHGA12 (protocadherin gamma subfamily A, 12)
- PCDHB6 (protocadherin beta 6)
- PCDH9 (protocadherin 9)
- NPHS1 (NPHS1 adhesion molecule, nephrin)

Genes annotated directly: enables, ISS (5):
- NPTN (neuroplastin)
- PTPRD (protein tyrosine phosphatase receptor type D)
- ADGRL1 (adhesion G protein-coupled receptor L1)
- NRXN1 (neurexin 1)
- NLGN1 (neuroligin 1)
